GO term: histone H3K4 demethylase activity
Species: Gallus gallus
Database: Gene Ontology annotations
Description: Catalysis of the removal of a methyl group from a modified lysine residue at position 4 of the histone H3 protein.
Identifier: GO:0032453
Synonyms: histone demethylase activity (H3-K4 specific); histone demethylase activity (H3K4-specific); histone H3-K4 demethylase activity; histone H3-methyl-lysine-4 demethylase activity
Parent terms: is a histone H3 demethylase activity
Child terms with annotated genes: histone H3K4me/H3K4me2/H3K4me3 demethylase activity (3); FAD-dependent H3K4me/H3K4me3 demethylase activity (2)
Aspect: molecular function
Evidence codes: IBA biological aspect of ancestor; IEA electronic annotation; ISS sequence or structural similarity

Genes annotated directly (5):
- KDM1A (lysine demethylase 1A): enables, IEA
- KDM5A (lysine (K)-specific demethylase 5A): enables, IEA
- KDM5B (lysine demethylase 5B): enables, IEA; ISS
- MINA (MYC induced nuclear antigen): enables, IBA
- RIOX1 (ribosomal oxygenase 1): enables, IBA

Further genes annotated to more specific terms (1):
- KDM1B (lysine demethylase 1B)
